absent Meibomian glands
Mus musculus, Mouse Genome Informatics, Mammalian Phenotype annotations of single-gene genotypes

missing meibomian glands

Identifier: MP:0006236
Parent terms: is a abnormal Meibomian gland morphology

Genes whose perturbation gives this phenotype (9):
- Edaradd (EDAR associated via death domain): Edaradd<cr>/Edaradd<cr> PMID:24539712
- Ash1l (ASH1 like histone lysine methyltransferase): Ash1l<Gt(AL0395)Wtsi>/Ash1l<Gt(AL0395)Wtsi> PMID:26333994
- Adam17 (a disintegrin and metallopeptidase domain 17): Adam17<woe>/Adam17<woe> PMID:20194968
- Eda (ectodysplasin-A): Eda<Ta-6J>/Y PMID:14506134; Eda<Ta>/Y PMID:13103353
- Ctnnb1 (catenin beta 1): Ctnnb1<tm1(Nfkbia)Rsu>/Ctnnb1<+> PMID:11585809
- Twist2 (twist basic helix-loop-helix transcription factor 2): Twist2<tm1(cre)Dor>/Twist2<tm1(cre)Dor> PMID:20691403
- Ppp1r13l (protein phosphatase 1, regulatory subunit 13 like): Ppp1r13l<woe2>/Ppp1r13l<woe2> PMID:22928477
- Edar (ectodysplasin-A receptor): Edar<Tg(OVE1B)Ove>/Edar<Tg(OVE1B)Ove> PMID:2622338; Edar<dl-J>/Edar<dl-J> PMID:9799834
- Stol: Stol<1Jrt>/Y; Stol<1Jrt>/Stol<1Jrt>
